Relations of Homo sapiens OSMR in curated interaction databases, through Pathway Commons

OSMR interacts with ANKLE2 (IntAct/BioGRID) [PMID 28514442]; APOA1 (IntAct) [PMID 33845483]; ATP5IF1 (IntAct) [PMID 32807793]; BAG3 (IntAct/BioGRID) [PMID 26496610]; BTN2A1 (BioGRID) [PMID 33961781]; CFTR (IntAct) [PMID 26618866]; CUL5 (IntAct/BioGRID) [PMID 21145461]; DLK1 (BioGRID) [PMID 33961781]; EGFR (BioGRID) [PMID 27110918]; ERBB2 (IntAct/BioGRID) [PMID 11821958, 25241761]; FBXO2 (BioGRID) [PMID 33961781]; FFAR1 (BioGRID) [PMID 33961781]; GAPDH (IntAct/BioGRID) [PMID 21900206]; GPRC5B (BioGRID) [PMID 33961781]; GPRC5D (IntAct/BioGRID) [PMID 32296183]; HNF4A (BIND) [PMID 14988562]; HSPA9 (IntAct) [PMID 32807793]; IL20RB (BioGRID) [PMID 33961781]; IL6ST (IntAct/BioGRID/HPRD) [PMID 8999038, 9188471, 24501689]; JAK1 (IntAct/BioGRID/HPRD) [PMID 10586060, 28514442, 33961781]; JAK2 (HPRD) [PMID 10586060]; KCNC3 (BioGRID) [PMID 33961781]; KCNE3 (BioGRID) [PMID 33961781]; KCNE4 (BioGRID) [PMID 33961781]; KCNJ15 (BioGRID) [PMID 33961781].
OSMR interacts with LHX2 (IntAct/BioGRID) [PMID 32296183]; MANSC1 (BioGRID) [PMID 33961781]; MRAP2 (BioGRID) [PMID 33961781]; MTDH (BioGRID) [PMID 22199357]; MYC (BIND) [PMID 12808131]; NDUFS1 (IntAct) [PMID 32807793]; NDUFS2 (IntAct) [PMID 32807793]; NEK4 (IntAct/BioGRID) [PMID 25798074]; OSM (BioGRID/HPRD) [PMID 10997905, 17028186]; PCDHA8 (BioGRID) [PMID 33961781]; PCDHB3 (BioGRID) [PMID 33961781]; PIGH (BioGRID) [PMID 33961781]; RAC1 (BioGRID) [PMID 31871319]; RAC3 (BioGRID) [PMID 31871319]; RELL2 (BioGRID) [PMID 33961781]; RELT (BioGRID) [PMID 33961781]; RHOC (BioGRID) [PMID 31871319]; RHOJ (BioGRID) [PMID 31871319]; RNF133 (BioGRID) [PMID 33961781]; SGTB (IntAct/BioGRID) [PMID 32296183]; SLC10A6 (IntAct/BioGRID) [PMID 32296183]; SLC31A1 (BioGRID) [PMID 33961781]; SMARCA2 (BioGRID) [PMID 31753913]; SRPRB (BioGRID) [PMID 33961781]; TAF1 (BIND) [PMID 12808131].
OSMR interacts with TGFBR2 (BioGRID) [PMID 33961781]; TGOLN2 (BioGRID) [PMID 35696571]; TIMM44 (IntAct) [PMID 32807793]; TMEM150A (BioGRID) [PMID 33961781]; TMEM200A (BioGRID) [PMID 33961781]; TMEM204 (BioGRID) [PMID 33961781]; TMEM231 (BioGRID) [PMID 33961781]; TREML2 (BioGRID) [PMID 33961781]; TRIM25 (BioGRID) [PMID 29117863]; UBQLN2 (IntAct/BioGRID) [PMID 32296183]; VSIG4 (BioGRID) [PMID 33961781]; ZDHHC19 (BioGRID) [PMID 33961781]; ZFYVE21 (BioGRID) [PMID 33961781].